endothelin receptor signaling pathway
Mus musculus, Gene Ontology annotations

A G protein-coupled receptor signaling pathway initiated by endothelin binding to its receptor on the surface of a target cell, and ending with the regulation of a downstream cellular process, e.g. transcription.

Identifier: GO:0086100
Parent terms: is a G protein-coupled receptor signaling pathway
Child terms with annotated genes: phospholipase C-activating endothelin receptor signaling pathway (1)
Aspect: biological process
Evidence codes: IBA biological aspect of ancestor; IDA direct assay; IEA electronic annotation; IGI genetic interaction; IMP mutant phenotype; ISO sequence orthology; ISS sequence or structural similarity

Genes annotated directly (14):
- Bcar1 (breast cancer anti-estrogen resistance 1): involved in, ISS; ISO
- Bcar3 (breast cancer anti-estrogen resistance 3): involved in, ISS; IBA; IEA; ISO
- Cdc42 (cell division cycle 42): involved in, IMP (part of heart process) PMID:31219639
- Crkl (Crk like proto-oncogene, adaptor protein): acts upstream of or within, IMP PMID:25565927
- Edn1 (endothelin 1): involved in, IDA (occurs in podocyte; positively regulates canonical NF-kappaB signal transduction) PMID:24722437; IDA (part of heart process) PMID:31219639; ISS; IEA; 1 more
- Edn2 (endothelin 2): involved in, IDA (causally upstream of positive regulation of prostaglandin biosynthetic process) PMID:9492062; IEA; ISO
- Ednra (endothelin receptor type A): involved in, IGI with Ednrb PMID:24722437; IMP (occurs in podocyte; positively regulates canonical NF-kappaB signal transduction) PMID:24722437; IMP (part of heart process) PMID:31219639; IBA
- Ednrb (endothelin receptor type B): involved in, IGI with Ednra PMID:24722437; IMP (occurs in podocyte; positively regulates canonical NF-kappaB signal transduction) PMID:24722437; IBA; IEA; 1 more
- Fbxw7as1 (F-box and WD-40 domain protein 7 antisense transcript 1): involved in, ISO
- Gna11 (guanine nucleotide binding protein, alpha 11): involved in, IGI with Gnaq (part of cranial skeletal system development) PMID:18199583; IEA
- Gna14 (guanine nucleotide binding protein, alpha 14): involved in, IEA
- Gnaq (guanine nucleotide binding protein, alpha q polypeptide): involved in, IGI with Gna11 (part of cranial skeletal system development) PMID:18199583; IEA
- Ptk2b (PTK2 protein tyrosine kinase 2 beta): involved in, ISS; IEA; ISO
- Six1 (sine oculis-related homeobox 1): involved in, IMP (part of specification of segmental identity, maxillary segment) PMID:28455376

Further genes annotated to more specific terms (1):
Plcb4
